HuGE Navigator Gene-Phenotype Associations
Organism: Homo sapiens
Source: Harmonizome
Gene-phenotype associations extracted from published GWAS by automated text-mining

## Hypolipoproteinemias
Genes: ABCA1, APOA1, APOA5, APOC3, LCAT, PCSK9

## Diverticulitis
Genes: TNFSF15

## Vasculitis, Allergic Cutaneous
Genes: CCL2, IL1RN

## Kernicterus
Genes: G6PD, UGT1A1

## Urea Cycle Disorders, Inborn
Genes: ELP1, RET, SLC25A15, SVEP1

## Bacteroidaceae Infections
Genes: HLA-DRB1

## Hearing Loss, Bilateral
Genes: GJB2, GJB3, GJB5, GJB6, SLC26A4

## Chordoma
A notochordal cancer that derives_from cellular remnants of the notochord. (Human Disease Ontology, DOID_3302)
Genes: IDH1, IDH2, TBXT

## Hemorrhagic Septicemia
Genes: TLR4

## Tinea Versicolor
Genes: APOE

## Enterocolitis
An inflammation of the colon and small intestine. However, most conditions are either categorized as Enteritis (inflammation of the small intestine) or Colitis (inflammation of the large intestine). (Human Phenotype Ontology, HP_0004387)
Genes: ITGB2, NOD2, TTC7A

## Immune Reconstitution Inflammatory Syndrome
Genes: IL18, SLC11A1, TNF, VDR

## Dyskeratosis Congenita
A skin disease characterized by cutaneous pigmentation, premature graying, dystrophy of the nails, leukoplakia of the oral mucosa, continuous lacrimation due to atresia of the lacrimal ducts, often thrombocytopenia, anemia, testicular atrophy in the male carriers and predisposition to cancer. (Human Disease Ontology, DOID_2729)
Genes: TERC, TERT, TINF2

## Burkholderia Infections
Genes: CFTR, MBL2

## Ciliary Motility Disorders
Genes: DNAI1, NOS3

## Job's Syndrome
OMIM mapping confirmed by DO. [SN]. (Human Disease Ontology, DOID_3261)
Genes: STAT3

## Community Mental Health Services
Genes: APOE, COMT

## Nephritis, Hereditary
Genes: CFH, COL4A3, COL4A4, COL4A5, HLA-DRB1

## Denys-Drash Syndrome
An autosomal dominant disease that is characterized by the association of diffuse mesangial sclerosis (DMS), male pseudohermaphroditism with a 46,XY karyotype, and nephroblastoma that derives_from an abnormality in the WT1 gene (Wilms' tumor suppressor gene). (Human Disease Ontology, DOID_3764)
Genes: WT1, WT1-AS

## Nail Diseases
Genes: HLA-C

## Heart Rupture
Genes: MMP1

## Exocrine Pancreatic Insufficiency
Genes: CFTR, CTLA4, HRAS, PRSS1, SPINK1, TNF

## Breast Cyst
Genes: CYP17A1

## Drug-Induced Liver Injury, Chronic
Genes: GSTM1, GSTT1

## Funnel Chest
A defect of the chest wall characterized by a depression of the sternum, giving the chest (pectus) a caved-in (excavatum) appearance. (Human Phenotype Ontology, HP_0000767)
Genes: ACAN

## Ureaplasma Infections
Genes: IL1RN, TLR1, TLR2, TLR4, TLR6

## Sex Cord-Gonadal Stromal Tumors
Genes: DICER1

## Cryopyrin-associated Periodic Syndromes
Genes: XIAP

## Trichomonas Infections
Genes: TLR4

## Leukemia, Megakaryocytic, Acute
Genes: GATA1

